Regulator (lncRNA or gene): MIR7-3HG (MIR7-3 host gene)
Species: Homo sapiens
Database: LncTarD

Positively regulated targets (1):
- PEG10 (paternally expressed 10): Retinoblastoma, ceRNA(miR-27a-3p), cell proliferation(+);apoptosis process(-); PMID 32035086
